Organism: Candida tropicalis MYA-3404
Source: Gene Ontology annotations
Aspect: molecular function
Evidence codes: IEA electronic annotation

Genes annotated directly: enables, IEA (7):
- CTRG_02643 (nucleobase cation symporter-1 family protein)
- FCY2 (Fcy2p)
- FCY23 (Fcy23p)
- CTRG_02616 (nucleobase cation symporter-1 family protein)
- FCY21 (purine-cytosine permease)
- DAL4 (allantoin permease)
- FCY24 (Fcy24p)

GO term: nucleobase transmembrane transporter activity
Enables the transfer of a nucleobase, any nitrogenous base that is a constituent of a nucleoside, nucleotide, or nucleic acidfrom one side of a membrane to the other.
Identifier: GO:0015205
Parent terms: is a transmembrane transporter activity
